Organism: Homo sapiens
Source: Harmonizome dataset DISEASES Text-mining Gene-Disease Association Evidence Scores
Set type: disease
Association: gene-disease associations from automated text-mining of biomedical literature
Measurement: association by text-mining

Genes (37):
- GAST (gastrin)
- ATP12A (ATPase H+/K+ transporting non-gastric alpha2 subunit)
- ATP4A (ATPase H+/K+ transporting subunit alpha)
- MOB1A (MOB kinase activator 1A)
- CD79A (CD79a molecule)
- TMPRSS15 (transmembrane serine protease 15)
- CPS1 (carbamoyl-phosphate synthase 1)
- CD4 (CD4 molecule)
- OCM2 (oncomodulin 2)
- OCM (oncomodulin)
- DKKL1 (dickkopf like acrosomal protein 1)
- CLCN6 (Cl-/H+ antiporter 6)
- TREH (trehalase)
- HRH2 (histamine receptor H2)
- ABO (ABO, alpha 1-3-N-acetylgalactosaminyltransferase and alpha 1-3-galactosyltransferase)
- LCT (lactase)
- HLA-DOB (major histocompatibility complex, class II, DO beta)
- ACOT7 (acyl-CoA thioesterase 7)
- DYNLT1 (dynein light chain Tctex-type 1)
- PGC (progastricsin)
- FLNA (filamin A)
- RTN4R (reticulon 4 receptor)
- EMP1 (epithelial membrane protein 1)
- NTS (neurotensin)
- ALPG (alkaline phosphatase, germ cell)
- ALPP (alkaline phosphatase, placental)
- ALPL (alkaline phosphatase, biomineralization associated)
- LYZ (lysozyme)
- CTSD (cathepsin D)
- CA1 (carbonic anhydrase 1)
- MCM8 (minichromosome maintenance 8 homologous recombination repair factor)
- MLN (motilin)
- RAG2 (recombination activating 2)
- PAPPA (pappalysin 1)
- IGFBP2 (insulin like growth factor binding protein 2)
- SST (somatostatin)
- GGT1 (gamma-glutamyltransferase 1)

Set: duodenitis
